Organism: Mus musculus
Source: miEAA, GO Annotations mature

microRNAs (1):
mmu-miR-34a-5p

microRNA set: negative regulation of amyloid-beta clearance (GO:1900222)
